Pathway: Triosephosphate Isomerase Deficiency
Species: Mus musculus
Database: PathWhiz, Enrichment Map gene sets
Identifier: PW122107
Note: members projected from human orthologs

Genes (14):
- Aldoa (aldolase A, fructose-bisphosphate)
- Eno1b (enolase 1B, retrotransposed)
- Fbp1 (fructose bisphosphatase 1)
- G6pc1 (glucose-6-phosphatase catalytic subunit 1)
- Galm (galactose mutarotase)
- Gpi1 (glucose-6-phosphate isomerase 1)
- Hk2 (hexokinase 2)
- Mdh2 (malate dehydrogenase 2, NAD (mitochondrial))
- Mpc1 (mitochondrial pyruvate carrier 1)
- Pank4 (pantothenate kinase 4)
- Pck1 (phosphoenolpyruvate carboxykinase 1, cytosolic)
- Pgam2 (phosphoglycerate mutase 2)
- Slc25a11 (solute carrier family 25 (mitochondrial carrier oxoglutarate carrier), member 11)
- Tpi1 (triosephosphate isomerase 1)
